KDR
Homo sapiens, miEAA, miRTarBase mature

microRNAs (18):
- hsa-miR-200b-3p
- hsa-miR-296-5p
- hsa-miR-199a-3p
- hsa-miR-16-5p
- hsa-miR-4799-5p
- hsa-miR-548t-3p
- hsa-miR-548at-3p
- hsa-miR-335-5p
- hsa-miR-548ay-3p
- hsa-miR-200c-3p
- hsa-miR-19b-1-5p
- hsa-miR-548as-3p
- hsa-miR-548ap-3p
- hsa-miR-1236-3p
- hsa-miR-195-5p
- hsa-miR-17-3p
- hsa-miR-548aa
- hsa-miR-15b-5p
